Organism: Homo sapiens
Source: DGIdb

Targets (5):
- APOBEC3A (apolipoprotein B mRNA editing enzyme catalytic subunit 3A): DTC
- APOBEC3F (apolipoprotein B mRNA editing enzyme catalytic subunit 3F): DTC
- APOBEC3G (apolipoprotein B mRNA editing enzyme catalytic subunit 3G): DTC
- EHMT2 (euchromatic histone lysine methyltransferase 2): DTC
- NFE2L2 (NFE2 like bZIP transcription factor 2): DTC

Compound: GNF-PF-3352
